GO term: regulation of telomere maintenance via telomerase
Species: Canis lupus familiaris
Database: Gene Ontology annotations
Description: Any process that modulates the frequency, rate or extent of the addition of telomeric repeats by telomerase.
Identifier: GO:0032210
Parent terms: is a regulation of telomere maintenance via telomere lengthening; is a regulation of DNA biosynthetic process
Regulates: regulates telomere maintenance via telomerase
Child terms with annotated genes: negative regulation of telomere maintenance via telomerase (10); positive regulation of telomere maintenance via telomerase (2)
Aspect: biological process
Evidence codes: IBA biological aspect of ancestor; IEA electronic annotation

Genes annotated directly (3):
- ATM (ATM serine/threonine kinase): involved in, IEA
- POT1 (protection of telomeres 1): involved in, IBA; IEA
- TERF2 (telomeric repeat binding factor 2): involved in, IBA; IEA

Further genes annotated to more specific terms (10):
- TERF1 (telomeric repeat binding factor 1)
- TINF2 (TERF1 interacting nuclear factor 2)
- PIF1 (PIF1 5'-to-3' DNA helicase)
- FBXO4 (F-box protein 4)
- TEN1 (TEN1 subunit of CST complex)
- STN1 (STN1 subunit of CST complex)
- EXOSC10 (exosome component 10)
- GNL3L (G protein nucleolar 3 like)
- NAT10 (N-acetyltransferase 10)
- ACD (ACD shelterin complex subunit and telomerase recruitment factor)
